Organism: Homo sapiens
Source: Harmonizome
Gene-disease associations curated from genetic association studies

LTA (brain ischemia; hypertension; osteoporosis; stroke; disease cluster belonging to disease group cardiovascular (Genetic Association Database))
SLC6A4 (sudden infant death syndrome (sids); disease cluster belonging to disease group unknown (Genetic Association Database))
HLA-DPB1 (bone marrow transplant; disease cluster belonging to disease group metabolic (Genetic Association Database))
ALDH2 (alcoholism; carcinoma, squamous cell; esophageal neoplasms; laryngeal neoplasms; neoplasm invasiveness; oropharyngeal neoplasms; disease cluster belonging to disease group chemdependency (Genetic Association Database))
TNF (hepatitis b; hepatitis b, chronic; remission, spontaneous; disease cluster belonging to disease group infection (Genetic Association Database))
HLA-DRB1 (cicatrization; tuberculosis, pulmonary; disease cluster belonging to disease group unknown (Genetic Association Database))
CHRNB2 (recurrence; substance withdrawal syndrome; tobacco use disorder; disease cluster belonging to disease group chemdependency (Genetic Association Database))
MLH1 (crohn's disease and ulcerative colitis; disease cluster belonging to disease group immune (Genetic Association Database))
IL1RN (cardiovascular diseases; coronary artery disease; cytomegalovirus infections; disease cluster belonging to disease group cardiovascular (Genetic Association Database))
BRAF, MLH1, MSH2 (colorectal neoplasms, hereditary nonpolyposis; hereditary nonpolyposis colorectal neoplasms; disease cluster belonging to disease group cancer (Genetic Association Database))
HP (atherosclerosis; diabetes mellitus, type 2; disease cluster belonging to disease group cardiovascular (Genetic Association Database))
EPO (chronic lymphocytic leukemia; leukemia, lymphocytic, chronic, b-cell; leukemia, myelogenous, chronic, bcr-abl positive; leukemia, myeloid, acute; myelodysplastic syndromes; precursor cell lymphoblastic leukemia-lymphoma; preleukemia; disease cluster belonging to disease group cancer (Genetic Association Database))
MBL2, MTHFR (lupus erythematosus, systemic; systemic lupus erythematosus; thrombosis; disease cluster belonging to disease group immune (Genetic Association Database))
AR (head and neck neoplasms; microsatellite instability; neoplasm metastasis; neoplasm recurrence, local; disease cluster belonging to disease group cancer (Genetic Association Database))
TNF (fetal growth retardation; hellp syndrome; pre-eclampsia; disease cluster belonging to disease group unknown (Genetic Association Database))
HFE (hemochromatosis; hepatitis c; porphyria cutanea tarda; disease cluster belonging to disease group hematological (Genetic Association Database))
MTHFR (folic acid deficiency; hyperhomocysteinemia; disease cluster belonging to disease group metabolic (Genetic Association Database))
ABCB1, TLR2 (gastritis; helicobacter infections; peptic ulcer; disease cluster belonging to disease group infection (Genetic Association Database))
APEX1, ERCC1, ERCC2, OGG1, XRCC1 (adenocarcinoma; esophageal neoplasms; disease cluster belonging to disease group cancer (Genetic Association Database))
IL10 (skin squamous cell carcinoma; A skin carcinoma that has_material_basis_in squamous cells. (Human Disease Ontology, DOID_3151))
ARMS2, CFH, HTRA1 (geographic atrophy; macular degeneration; retinal drusen; disease cluster belonging to disease group vision (Genetic Association Database))
PPARG (arteriosclerosis; diabetes mellitus type ii; diabetes mellitus, type 2; disease cluster belonging to disease group cardiovascular (Genetic Association Database))
HAMP, HFE, HJV, TFR2 (hemochromatosis; iron metabolism disorders; iron overload; disease cluster belonging to disease group hematological (Genetic Association Database))
DMWD (reduced level of rnfrom the dmwd allele adjacent to the expanded repeat; disease cluster belonging to disease group other (Genetic Association Database))
ABCB4 (cholestasis, intrahepatic; fibrosis; disease cluster belonging to disease group metabolic (Genetic Association Database))
GALK1 (galactokinase deficiency; A galactosemia that involves an accumulation of galactose and galactitol secondary to the decreased conversion of galactose to galactose-1-phosphate by galactokinase. (Human Disease Ontology, DOID_14695))
MT-ND4, MT-ND6 (leber's hereditary optic neuropathy; OMIM mapping confirmed by DO. [SN]. (Human Disease Ontology, DOID_705))
TP53 (neoplasms, basal cell; skin neoplasms; disease cluster belonging to disease group cancer (Genetic Association Database))
NSD1 (congenital anomalies; disease cluster belonging to disease group developmental (Genetic Association Database))
APOE (aphasia; aphasia, nos; apoplexy; brain ischemia; stroke; disease cluster belonging to disease group unknown (Genetic Association Database))

Collection: GAD Gene-Disease Associations
